Organism: Xenopus tropicalis
Source: Alliance of Genome Resources disease annotations
Evidence codes: IEA electronic annotation

Associated genes (1):
- dhdds (dehydrodolichyl diphosphate synthase subunit): implicated via orthology, IEA based on DHDDS (Hsa)

Disease: developmental delay and seizures with or without movement abnormalities
A syndromic intellectual disability characterized by global developmental delay, variable intellectual disability, and early-onset seizures with a myoclonic component that has material basis in heterozygous mutation in the DHDDS gene on chromosome 1p36.
Identifier: DOID:0080473
Synonyms: DEDSM
Parent terms: is a autosomal dominant disease; is a syndromic intellectual disability; is a epilepsy
